Organism: Homo sapiens
Source: Harmonizome dataset GO Biological Process Annotations 2015
Set type: biological process

Genes (1):
CENPV

Gene set: centromere complex assembly
The aggregation, arrangement and bonding together of proteins and centromeric DNA molecules to form a centromeric protein-DNA complex. Includes the formation of the chromatin structures which form a platform for the kinetochore, and assembly of the kinetochore onto this specialized chromatin. In fission yeast and higher eukaryotes this process also includes the formation of heterochromatin at the outer repeat (pericentric) regions of the centromere. (Gene Ontology, GO_0034508)
Link: http://amigo.geneontology.org/amigo/term/GO:0034508
